Relations of Homo sapiens F5 in curated interaction databases, through Pathway Commons

F5 interacts with CALR (BioGRID/HPRD) [PMID 9525969]; CCDC8 (BioGRID) [PMID 24711643]; CSNK2A1 (HPRD) [PMID 9525959]; CTSG (HPRD) [PMID 9718313]; ELANE (HPRD) [PMID 9242537]; F10 (BioGRID/HPRD) [PMID 2303476]; F2 (BioGRID/HPRD) [PMID 9032460]; FAM20C (IntAct) [PMID 22582013]; FGF4 (BioGRID) [PMID 33961781]; KLRG2 (IntAct/BioGRID) [PMID 28514442, 33961781]; MED4 (IntAct/BioGRID) [PMID 25281560]; MMRN1 (IntAct/BioGRID/HPRD) [PMID 15452129, 26186194, 28514442, 33961781]; NUPR1 (BioGRID) [PMID 32780723]; OLR1 (IntAct/BioGRID) [PMID 28514442, 33961781]; POT1 (BioGRID) [PMID 20811636]; PROC (HPRD) [PMID 1615482]; PROS1 (BioGRID/HPRD) [PMID 8428962, 10593904]; RYK (BioGRID) [PMID 33961781]; SERPINA3 (HPRD) [PMID 8216224]; SRPK2 (BioGRID) [PMID 26167880]; TNFSF8 (IntAct/BioGRID) [PMID 28514442, 33961781].